Organism: Mus musculus
Source: TransmiR v3, ChIP-seq

Level 1: binding at a predicted promoter (8):
mmu-mir-12206 mmu-mir-7065 mmu-mir-3535 mmu-mir-1843a mmu-mir-6374 mmu-mir-6236 mmu-mir-5627 mmu-mir-6955

Level 2: binding at a promoter supported by high-throughput data (16):
- mmu-mir-1930
- mmu-mir-219b
- mmu-mir-3068
- mmu-mir-3091
- mmu-mir-30d
- mmu-mir-3473g
- mmu-mir-423
- mmu-mir-6905
- mmu-mir-6933
- mmu-mir-6967-2
- mmu-mir-697
- mmu-mir-6984
- mmu-mir-7002
- mmu-mir-7029
- mmu-mir-7069
- mmu-mir-7084

Transcription factor: Aicda (activation-induced cytidine deaminase)
